RP11-626G11.3
Homo sapiens, miEAA, NPInter mature

microRNAs (21):
- hsa-miR-373-3p
- hsa-miR-379-3p
- hsa-miR-215-5p
- hsa-miR-520d-5p
- hsa-miR-302e
- hsa-miR-520f-3p
- hsa-miR-520b-3p
- hsa-miR-106b-3p
- hsa-miR-7-2-3p
- hsa-miR-520a-5p
- hsa-miR-106a-3p
- hsa-miR-20b-3p
- hsa-miR-302a-3p
- hsa-miR-372-3p
- hsa-miR-302d-3p
- hsa-miR-520c-3p
- hsa-miR-192-3p
- hsa-miR-302b-3p
- hsa-miR-135b-5p
- hsa-miR-526b-3p
- hsa-miR-520e-3p
